# MBOAT2

Organism: Homo sapiens
Source: miEAA, NPInter mature

microRNAs (65):
hsa-miR-218-2-3p, hsa-miR-16-2-3p, hsa-miR-146a-3p, hsa-miR-183-3p, hsa-miR-514a-3p, hsa-miR-500a-3p, hsa-miR-152-3p, hsa-miR-338-3p, hsa-miR-181c-3p, hsa-miR-29b-1-5p, hsa-miR-584-5p, hsa-miR-579-3p, hsa-miR-146b-5p, hsa-miR-1193, hsa-miR-664a-3p, hsa-miR-641, hsa-miR-17-3p, hsa-miR-33b-3p, hsa-miR-873-5p, hsa-miR-3065-3p, hsa-miR-3185, hsa-miR-1245a, hsa-miR-200c-3p, hsa-miR-181b-5p, hsa-miR-181a-3p,
hsa-miR-186-3p, hsa-miR-548s, hsa-miR-7153-5p, hsa-miR-424-3p, hsa-miR-876-3p, hsa-miR-501-3p, hsa-miR-138-2-3p, hsa-miR-3133, hsa-miR-195-3p, hsa-miR-519e-3p, hsa-miR-1224-3p, hsa-miR-3121-3p, hsa-miR-651-5p, hsa-miR-877-3p, hsa-miR-515-3p, hsa-miR-509-3p, hsa-miR-3148, hsa-miR-606, hsa-miR-200b-5p, hsa-miR-548j-5p, hsa-miR-181d-5p, hsa-miR-522-3p, hsa-miR-148b-3p, hsa-miR-363-3p, hsa-miR-3174,
hsa-miR-4262, hsa-miR-3183, hsa-miR-514b-3p, hsa-miR-4318, hsa-miR-638, hsa-miR-148a-3p, hsa-miR-29b-2-5p, hsa-miR-1258, hsa-miR-224-3p, hsa-miR-548c-3p, hsa-miR-1910-5p, hsa-miR-892a, hsa-miR-509-3-5p, hsa-miR-3189-3p, hsa-miR-429
